GO term: calcium:sodium antiporter activity involved in regulation of cardiac muscle cell membrane potential
Species: Rattus norvegicus
Database: Gene Ontology annotations
Description: Enables the transfer of a solute or solutes from one side of a membrane to the other according to the reaction: Ca2+(in) + Na+(out) = Ca2+(out) + Na+(in), which contributes to regulating the membrane potential of a cardiac muscle cell.
Identifier: GO:0086038
Parent terms: is a calcium:sodium antiporter activity
Aspect: molecular function
Evidence codes: IEA electronic annotation; ISO sequence orthology; ISS sequence or structural similarity

Genes annotated directly (1):
- Slc8b1 (solute carrier family 8 member B1): enables, ISS; IEA; ISO
